Salsola kali: curated Gene Ontology annotations
Source: UniProt-GOA
Evidence codes: EXP inferred from experiment; ISS sequence or structural similarity

5-methyltetrahydropteroyltriglutamate-homocysteine S-methyltransferase activity (molecular function, GO:0003871)
- C1KEU0 (5-methyltetrahydropteroyltriglutamate--homocysteine methyltransferase): enables, ISS

methionine synthase activity (molecular function, GO:0008705)
- C1KEU0: enables, ISS

zinc ion binding (molecular function, GO:0008270)
- C1KEU0: enables, ISS

cytoskeleton (cellular component, GO:0005856)
- E2D0Y9 (Profilin Sal k 4.0201): located in, ISS
- W8P570 (Profilin Sal k 4.0301): located in, ISS
- C6JWH0 (Profilin Sal k 4.0101): located in, ISS

cytosol (cellular component, GO:0005829)
- C1KEU0: located in, ISS

extracellular region (cellular component, GO:0005576)
- E2D0Z0 (Pollen allergen Sal k 5.0101): located in, EXP PMID:24356442

L-methionine biosynthetic process (biological process, GO:0071265)
- C1KEU0: acts upstream of or within, ISS
